Organism: Homo sapiens
Source: Harmonizome dataset Pathway Commons Protein-Protein Interactions
Set type: interacting protein
Association: protein-protein associations from low-throughput or high-throughput protein-protein interaction data
Measurement: association by data aggregation

Genes (25):
A2M, AJUBA, CEP192, EGLN3, EPAS1, HIF1A, HIF3A, HNF4A, IKBKG, LIMD1, LPP, MAGEA11, MOB4, MTA1, NRF1, POLR2A, PRKCA, PRPF19, SIAH2, SPRY2, SRPK2, TENT5A, TRIP6, VHL, WTIP

Set: EGLN2
egl-9 family hypoxia-inducible factor 2. The hypoxia inducible factor (HIF) is a transcriptional complex that is involved in oxygen homeostasis. At normal oxygen levels, the alpha subunit of HIF is targeted for degration by prolyl hydroxylation. This gene encodes an enzyme responsible for this post-translational modification. Alternative splicing results in multiple transcript variants. Read-through transcription also exists between this gene and the upstream RAB4B (RAB4B, member RAS oncogene family) gene. [provided by RefSeq, Feb 2011] (NCBI Entrez Gene Database, 112398)
Link: http://www.ncbi.nlm.nih.gov/gene/112398
